Organism: Homo sapiens
Source: Harmonizome dataset CCLE Cell Line Gene Mutation Profiles
Set type: cell line
Association: gene-cell line associations by mutation of gene in cell line
Measurement: gene mutation by hybrid capture sequencing

Genes (80):
AAK1, ABL2, ACACA, ADAM17, ADAM28, ALPK1, ALS2, ARHGEF10, ATR, CACNB2, CASP4, CDK11B, CEP43, CHD1, CIT, CLTCL1, CXCL12, DACH1, DGKB, DNAH8, DST, EPHA6, ETV1, FANCF, GRIA3,
GUCY2C, HBD, HDAC4, HDAC6, HIF1A, ILK, IRF4, ITPR2, KAT7, KLK7, LATS2, LMTK1, MAGEB16, MAML3, MAP3K1, MAP3K14, MST1R, NCAM1, NCOA3, NEK10, NFIA, NPR1, NR1H2, NTRK3, PARP9,
PAX5, PDE4DIP, PDGFRA, PLEKHA5, PRKDC, PSKH1, PSKH2, RAD50, RICTOR, SEMA5B, SMC2, SOS1, SP140, STK10, STK31, TBK1, TENM1, TET1, TLR4, TNFAIP3, TP53, TP53BP1, TP63, TRIM33, TTN,
UBR5, UNC13C, VEGFC, VPS13B, YAP1

Set: NCIH1184
disease: carcinoma; small cell lung cancer (lung primary) (Cell Line Ontology, CLO_0007983)
